# autosomal recessive intellectual developmental disorder 43

Organism: Xenopus tropicalis
Source: Alliance of Genome Resources disease annotations
Evidence codes: IEA electronic annotation

An autosomal recessive intellectual developmental disorder that is characterized by impaired intellectual development, poor language skills, short stature, and dysmorphic features and that has material basis in homozygous mutation in the KIAA1033 gene (WASHC4) on chromosome 12q23. Some patients may have significant motor delays.

Associated genes (1):
- washc4 (WASH complex subunit 4): implicated via orthology, IEA based on WASHC4 (Hsa)

Identifier: DOID:0081207
Synonyms: INTELLECTUAL DISABILITY, AUTOSOMAL RECESSIVE 43; Mental Retardation, Autosomal Recessive 43; MRT43; WASHC4-RELATED CONDITION
Parent terms: is a autosomal recessive intellectual developmental disorder
